# Axin2+ Cell Lung Mouse

Organism: Mus musculus
Source: Enrichr library CellMarker 2024
Set type: marker genes of a cell type
Resource: http://bio-bigdata.hrbmu.edu.cn/CellMarker/

Genes (15):
- Aqp1 (aquaporin 1)
- Capn5 (calpain 5)
- Cd34 (CD34 antigen)
- Clec3b (C-type lectin domain family 3, member b)
- Col1a1 (collagen, type I, alpha 1)
- Col1a2 (collagen, type I, alpha 2)
- Cygb (cytoglobin)
- Dcn (decorin)
- Ddx18 (DEAD box helicase 18)
- Fbln1 (fibulin 1)
- Igfbp4 (insulin-like growth factor binding protein 4)
- Pi16 (peptidase inhibitor 16)
- Polr2d (polymerase (RNA) II (DNA directed) polypeptide D)
- Serpinf1 (serine (or cysteine) peptidase inhibitor, clade F, member 1)
- Smoc2 (SPARC related modular calcium binding 2)
